Organism: Homo sapiens
Source: Probes & Drugs

Targets (6):
- PTGS1 (prostaglandin-endoperoxide synthase 1): biochemical pActivity 6.11
- SLC6A3 (solute carrier family 6 member 3): biochemical pActivity 4.54
- PTGS2 (prostaglandin-endoperoxide synthase 2): biochemical pActivity 5.8
- NR1I2 (nuclear receptor subfamily 1 group I member 2): biochemical pActivity 5.44
- MAOA (monoamine oxidase A): biochemical pActivity 4.96
- OPRK1 (opioid receptor kappa 1): biochemical pActivity 5.92

Compound: metofoline
